Phenotype: increased susceptibility to autoimmune diabetes
Species: Mus musculus
Database: Mouse Genome Informatics, Mammalian Phenotype annotations of single-gene genotypes
Description: greater likelihood that an organism will develop inflammatory pancreatic disease resulting from the body attacking and destroying the insulin-producing beta islet cells of the pancreas
Identifier: MP:0004803
Synonyms: decreased resistance to autoimmune diabetes
Parent terms: is a increased susceptibility to autoimmune disorder

Genes whose perturbation gives this phenotype (19):
- Aire (autoimmune regulator): Aire<tm1Mand>/Aire<+> PMID:18414681
- Cd274 (CD274 antigen): Cd274<tm1Shr>/Cd274<tm1Shr> PMID:16606670
- Cd28 (CD28 antigen): Cd28<tm1Mak>/Cd28<tm1Mak> PMID:15467837; Cd28<tm1Mak>/Cd28<tm1Mak> PMID:8808683
- Cd38 (CD38 antigen): Cd38<tm1Lnd>/Cd38<tm1Lnd> PMID:16585549
- Cd86 (CD86 antigen): Cd86<tm1Shr>/Cd86<tm1Shr> PMID:15467837
- E2f1 (E2F transcription factor 1): E2f1<tm1Meg>/E2f1<tm1Meg> PMID:15470032
- H2 (histocompatibility-2, MHC): H2<k>/H2<k> PMID:8350054
- Ighm (immunoglobulin heavy constant mu): Ighm<tm1Cgn>/Ighm<+> PMID:8920894
- Il2 (interleukin 2): Il2<tm1Hor>/Il2<+> PMID:17277778
- Ins2 (insulin II): Ins2<C95S>/Ins2<C95S> PMID:17303807; Ins2<C95S>/Ins2<+> PMID:17303807
- Irak3 (interleukin-1 receptor-associated kinase 3): Irak3<tm1Flv>/Irak3<tm1Flv> PMID:24696448
- Lepr (leptin receptor): Lepr<db>/Lepr<db> PMID:6339122
- Mcph1 (microcephaly, primary autosomal recessive 1): Mcph1<Tg(HLA-A2.1)1Enge>/Mcph1<Tg(HLA-A2.1)1Enge> PMID:12361980; Mcph1<Tg(HLA-A2.1)1Enge>/Mcph1<+> PMID:12361980
- Pdcd1lg2 (programmed cell death 1 ligand 2): Pdcd1lg2<tm3Shr>/Pdcd1lg2<tm3Shr> PMID:16606670
- Ptprn (protein tyrosine phosphatase receptor type N): Ptprn<tm1Aln>/Ptprn<tm1Aln> PMID:14614561
- Tlr5 (toll-like receptor 5): Tlr5<tm1Flv>/Tlr5<tm1Flv> PMID:20203013
- Tnfsf10 (tumor necrosis factor (ligand) superfamily, member 10): Tnfsf10<tm1Mjs>/Tnfsf10<tm1Mjs> PMID:12577054
- Vdr (vitamin D (1,25-dihydroxyvitamin D3) receptor): Vdr<tm1Ska>/Vdr<tm1Ska> PMID:17959935
- Vtcn1 (V-set domain containing T cell activation inhibitor 1): Vtcn1<tm1Xxz>/Vtcn1<tm1Xxz> PMID:21727190
